Transcription factor: Relb (Relb proto-oncogene, NFKB subunit)
Species: Mus musculus
Database: DoRothEA
Confidence scale: A (highest, curated) to E (lowest, predicted from motifs or co-expression)

Confidence A, positive mode of regulation (10):
Cd40, Ccl21d, Abcb1b, Ccl19, Abcb1a, Tnfaip3, Pigr, Ccl21c, Ccl21a, Ccl21b
